# WAY-275383

Organism: Homo sapiens
Source: Probes & Drugs

Targets (4):
- ALDH1A1 (aldehyde dehydrogenase 1 family member A1): biochemical pActivity 4.85
- KDM4E (lysine demethylase 4E): biochemical pActivity 4.5
- PKM (pyruvate kinase M1/2): biochemical pActivity 4.6
- RORC (RAR related orphan receptor C): biochemical pActivity 4.9
